# Congenital clubfoot

Organism: Homo sapiens
Source: DisGeNET, all sources
Class: Congenital Abnormality

Score 0.3 or more (6):
PITX1, CHST14, EIF4A3, MTHFR, GLI3, LMX1B

Score 0.1 to 0.3 (243):
RET, TCIRG1, GRIP1, FKBP8, FRAS1, TBX4, SOX9, FLNB, TPM2, WNT7A, RBM10, COL2A1, SLC26A2, MYH8, TNNT3, GDF5, CHST3, ACTA1, BIN1, ANK1, ARVCF, ATP6V1A, ATP6V1E1, ATRX, BMPR1B,
DST, CHN1, CHRM3, CHRNG, COL3A1, COL5A1, COL6A1, COL6A2, COL6A3, COMT, CTBP1, CTH, DES, DHCR7, DPYS, MEGF8, EIF2S3, ERCC5, EVC, EZH2, FBN1, GPC4, FOXG1, FLNA, GCH1,
GPC3, GLE1, GP1BB, GPX4, GUSB, H1-4, HADHA, HADHB, HBA1, HBA2, HRAS, HSD17B4, HSPB1, HSPG2, IGHMBP2, IHH, IRF6, ITGA7, L1CAM, LAMB2, LETM1, LIFR, MSX1, MUSK, MYBPC1,
MYH3, MYL2, NOTCH2, ORC1, CHMP1A, PEX1, PI4KA, PLOD1, PLOD2, NECTIN1, PEX2, PEX5, ALDH18A1, REV3L, RREB1, RYR1, SLC6A9, SMS, SNCA, MAP3K7, TBX1, TBX15, TGFBR1, TGFBR2, TH,
TNNI2, TPM3, TRPS1, TTN, HIRA, UFD1, SLC35A2, WHCR, NSD2, NELFA, ZNF148, BRPF1, GAN, KDM5C, ARID1A, COLQ, OFD1, ITGA8, CDK13, TP63, DCHS1, EED, MTMR2, KYNU, PLOD3,
USP8, CTDP1, AP4M1, HACD1, RAB11B, CRLF1, COG1, RECQL4, CRIPT, SEC24C, RUSC2, MAFB, ALG3, SF3B4, SPEG, TRAIP, POMT1, FARS2, EBP, CPLX1, AP4S1, PLXND1, EXOC6B, BICD2, SATB2,
TRIM2, SYNE1, MED13L, AP4E1, TGDS, SUZ12, KAT6B, ATP6V0A2, ORC6, RAB3GAP2, FBXO7, COG4, SETBP1, B3GAT3, B9D1, DSE, DONSON, OTUD6B, PTRH2, RAB23, MAP3K20, FGFRL1, GDAP1, GTPBP2, SAMD9,
NDE1, DARS2, CEP55, PEX26, LIMS2, TBC1D23, MCTP2, ZC4H2, INPP5E, JPH1, CCDC47, SELENON, ADGRG6, ERGIC1, SNX14, SCYL1, PLEKHG5, TBC1D24, SHROOM4, ARHGAP31, CC2D2A, ZSWIM6, PRUNE1, TRPV4, SLC25A19,
FKBP10, PIEZO2, SMOC1, IFIH1, NSD1, ALG8, ALG12, GNPTAB, FAT4, TCTN2, FUZ, VANGL1, SBF2, BLTP1, COG8, MEGF10, COL25A1, MFSD2A, ATAD1, WDR73, SCARF2, MTRFR, NEK9, C12orf57, ZFYVE27,
FGD4, CANT1, B3GALT6, EVC2, AMER1, RFLNA, GSC, CCBE1, LGI4, BMPER, JMJD1C, STAC3, NALCN, NEK8, SH3PXD2B, KY, ARSI, MYMK

Score below 0.1, mostly text-mined (36):
NAT2, COL9A1, HOXA9, HOXC@, BCL2, CASP10, COL1A1, AKR1C1, FASN, MSTN, GH1, HOXA@, HOXC11, HOXC12, HOXD@, HOXD10, HOXD12, HOXD13, HTC2, MYH2, PRL, RBBP8, CXCL12, SMN1, SMN2,
TAFAZZIN, TGFBI, TPM1, CXCR4, NCOR2, CAND2, MYH14, BRIP1, ZNF664, CILP2, NACA2

UMLS: C0009081
